Organism: Homo sapiens
Source: Enrichr library PFOCR Pathways 2023
Set type: genes read from a pathway figure of a published paper
Resource: https://pfocr.wikipathways.org/

Genes (12):
- CASK (calcium/calmodulin dependent serine protein kinase)
- CGN (cingulin)
- INA (internexin neuronal intermediate filament protein alpha)
- MAGI2 (membrane associated guanylate kinase, WW and PDZ domain containing 2)
- MARK2 (microtubule affinity regulating kinase 2)
- OCLN (occludin)
- PTEN (phosphatase and tensin homolog)
- RAB13 (RAB13, member RAS oncogene family)
- SAFB (scaffold attachment factor B)
- STX4 (syntaxin 4)
- TNF (tumor necrosis factor)
- VCL (vinculin)

Gene set: PMC6273696 F33
Study: PMC6273696
